Organism: Homo sapiens
Source: Harmonizome dataset GO Biological Process Annotations 2015
Set type: biological process

Genes (13):
BCL2L11 BID BIK BMF CLU CRBN FAS HRK MIEF2 PEX14 PEX5 RACK1 SRC

Set: regulation of protein homooligomerization
Any process that modulates the frequency, rate or extent of protein homooligomerization. (Gene Ontology, GO_0032462)
Link: http://amigo.geneontology.org/amigo/term/GO:0032462
